Scheffersomyces stipitis CBS 6054: curated Gene Ontology annotations
Source: UniProt-GOA
Evidence codes: IDA direct assay; ISS sequence or structural similarity

carbohydrate metabolic process (biological process, GO:0005975)
- ARDH (D-arabinitol 2-dehydrogenase [ribulose-forming]): involved in, ISS

iron-sulfur cluster assembly (biological process, GO:0016226)
- NAR1 (Cytosolic Fe-S cluster assembly factor NAR1): involved in, ISS

mitochondrial electron transport, succinate to ubiquinone (biological process, GO:0006121)
- PICST_53561 (Succinate dehydrogenase assembly factor 2, mitochondrial): involved in, ISS

peptide catabolic process (biological process, GO:0043171)
- LKA4 (Leucine aminopeptidase 2-1): involved in, ISS
- LTA4 (Leucine aminopeptidase 2-2): involved in, ISS

protein histidyl modification to diphthamide (biological process, GO:0017183)
- CBR1 (NADH-cytochrome b5 reductase 1): involved in, ISS

protein maturation (biological process, GO:0051604)
- YAE1 (Protein YAE1): involved in, ISS

protein-FAD linkage (biological process, GO:0018293)
- PICST_53561: involved in, ISS

rhamnose catabolic process (biological process, GO:0019301)
- LRA2 (L-rhamnono-gamma-lactonase): involved in, IDA PMID:18505728
- DHG2 (L-rhamnose-1-dehydrogenase): involved in, IDA PMID:18505728

tRNA thio-modification (biological process, GO:0034227)
- NCS2 (Cytoplasmic tRNA 2-thiolation protein 2): involved in, ISS
- NCS6 (Cytoplasmic tRNA 2-thiolation protein 1): involved in, ISS

tRNA wobble base 5-methoxycarbonylmethyl-2-thiouridinylation (biological process, GO:0002926)
- CBR1: involved in, ISS

tRNA wobble uridine modification (biological process, GO:0002098)
- NCS2: involved in, ISS
- NCS6: involved in, ISS

3'-5' DNA helicase activity (molecular function, GO:0043138)
- MPH1 (ATP-dependent DNA helicase MPH1): enables, ISS

5'-3' DNA helicase activity (molecular function, GO:0043139)
- CHL1 (ATP-dependent DNA helicase CHL1): enables, ISS

ATP hydrolysis activity (molecular function, GO:0016887)
- SPB4 (ATP-dependent rRNA helicase SPB4): enables, ISS
- MPH1: enables, ISS
- CHL1: enables, ISS
- RRP3 (ATP-dependent rRNA helicase RRP3): enables, ISS

D-arabinitol 2-dehydrogenase activity (molecular function, GO:0047038)
- ARDH: enables, ISS

NADH dehydrogenase activity (molecular function, GO:0003954)
- DHG2: enables, IDA PMID:18505728
- CBR1: enables, ISS

RNA NAD+-cap (NAD+-forming) hydrolase activity (molecular function, GO:0110152)
- RAI1 (Decapping nuclease RAI1): enables, ISS

aminopeptidase activity (molecular function, GO:0004177)
- LKA4: enables, ISS
- LTA4: enables, ISS

cytochrome-b5 reductase activity, acting on NAD(P)H (molecular function, GO:0004128)
- CBR1: enables, ISS

cytochrome-b5 reductase activity, acting on NADH (molecular function, GO:0090524)
- CBR1: enables, ISS

dol-P-Man:Man(5)GlcNAc(2)-PP-Dol alpha-1,3-mannosyltransferase activity (molecular function, GO:0052925)
- ALG3 (Dol-P-Man:Man(5)GlcNAc(2)-PP-Dol alpha-1,3-mannosyltransferase): enables, ISS

epoxide hydrolase activity (molecular function, GO:0004301)
- LKA4: enables, ISS
- LTA4: enables, ISS

histone methyltransferase activity (molecular function, GO:0042054)
- SET5 (Histone-lysine N-methyltransferase SET5): enables, ISS

hydrolase activity (molecular function, GO:0016787)
- LRA2: enables, IDA PMID:18505728

iron-sulfur cluster binding (molecular function, GO:0051536)
- NAR1: enables, ISS

mRNA dihydrouridine synthase activity (molecular function, GO:0106414)
- DUS3 (tRNA-dihydrouridine(47) synthase [NAD(P)(+)]): enables, ISS

protein serine kinase activity (molecular function, GO:0106310)
- HOG1 (Mitogen-activated protein kinase HOG1): enables, ISS

signal peptidase activity (molecular function, GO:0009003)
- SEC11 (Signal peptidase complex catalytic subunit SEC11): enables, ISS

tRNA binding (molecular function, GO:0000049)
- NCS6: enables, ISS

zinc ion binding (molecular function, GO:0008270)
- LKA4: enables, ISS
- LTA4: enables, ISS

Golgi membrane (cellular component, GO:0000139)
- ATG9 (Autophagy-related protein 9): located in, ISS

chromosome (cellular component, GO:0005694)
- SET5: located in, ISS

cytoplasm (cellular component, GO:0005737)
- SET5: located in, ISS
- ATG4 (Probable cysteine protease ATG4): located in, ISS
- LKA4: located in, ISS
- LTA4: located in, ISS
- IML2 (Inclusion body clearance protein IML2): located in, ISS
- SFH5 (Phosphatidylinositol transfer protein SFH5): located in, ISS
- YAE1: located in, ISS
- DUS3: located in, ISS
- ATG13 (Autophagy-related protein 13): located in, ISS

cytoplasmic vesicle membrane (cellular component, GO:0030659)
- ATG9: located in, ISS

cytosol (cellular component, GO:0005829)
- NCS2: located in, ISS
- NCS6: located in, ISS

endoplasmic reticulum membrane (cellular component, GO:0005789)
- ATG9: located in, ISS
- ATG2 (Autophagy-related protein 2): located in, ISS
- SFH5: located in, ISS
- ALG3: located in, ISS
- SEC11: located in, ISS

mitochondrial inner membrane (cellular component, GO:0005743)
- RMD9 (RNA-binding protein RMD9, mitochondrial): located in, ISS

mitochondrial matrix (cellular component, GO:0005759)
- CAF17 (Iron-sulfur cluster assembly factor IBA57 homolog, mitochondrial): located in, ISS
- PICST_53561: located in, ISS

mitochondrial outer membrane (cellular component, GO:0005741)
- CBR1: located in, ISS

mitochondrion (cellular component, GO:0005739)
- CCM1 (Mitochondrial 15S rRNA processing factor CCM1): located in, ISS

nucleus (cellular component, GO:0005634)
- SET5: located in, ISS
- ATG4: located in, ISS
- LKA4: located in, ISS
- IPI3 (Pre-rRNA-processing protein IPI3): located in, ISS
- LTA4: located in, ISS
- MPH1: located in, ISS
- IML2: located in, ISS
- IPI1 (Pre-rRNA-processing protein IPI1): located in, ISS
- RAI1: located in, ISS
- YAE1: located in, ISS
- DUS3: located in, ISS
- CHL1: located in, ISS
- RIX1 (Pre-rRNA-processing protein RIX1): located in, ISS

phagophore assembly site (cellular component, GO:0000407)
- ATG4: located in, ISS
- ATG13: located in, ISS

phagophore assembly site membrane (cellular component, GO:0034045)
- ATG9: located in, ISS
- ATG2: located in, ISS

vacuolar membrane (cellular component, GO:0005774)
- ATG8 (Autophagy-related protein 8): located in, ISS
- PICST_46351 (Vacuolar membrane protease): located in, ISS
